Relations of Homo sapiens MAN1A2 in MSigDB transcription factor motif sets, through Pathway Commons

MAN1A2 has its expression controlled by SP1; TEAD1.